Organism: Rattus norvegicus
Source: Gene Ontology annotations
Aspect: biological process
Evidence codes: IBA biological aspect of ancestor; IDA direct assay; IEA electronic annotation; IMP mutant phenotype; ISO sequence orthology; ISS sequence or structural similarity

Genes annotated directly (22):
- Itgax (integrin subunit alpha X): involved in, IEA; ISO
- Cst7 (cystatin F): acts upstream of or within, ISO | involved in, IBA
- Hnrnpk (heterogeneous nuclear ribonucleoprotein K): involved in, IMP PMID:21357748
- Smarca4 (SWI/SNF related BAF chromatin remodeling complex subunit ATPase 4): involved in, IMP PMID:23332759
- Dicer1 (dicer 1 ribonuclease III): acts upstream of or within, ISO | involved in, ISO
- Rnf10 (ring finger protein 10): involved in, IMP PMID:18941509; IBA
- Tnfrsf1b (TNF receptor superfamily member 1B): involved in, IBA; ISO
- Wasf3 (WASP family member 3): acts upstream of or within, ISO
- Ncmap (noncompact myelin associated protein): involved in, IDA PMID:18650334
- Sox10 (SRY-box transcription factor 10): involved in, IMP PMID:25536222
- Nrdc (nardilysin convertase): involved in, ISS; ISO
- Tf (transferrin): involved in, IDA PMID:16480980
- S100b (S100 calcium binding protein B): involved in, IMP PMID:25536222
- Slc25a12 (solute carrier family 25 member 12): involved in, IMP PMID:20015484
- Mag (myelin-associated glycoprotein): involved in, IEA; ISO
- Hgf (hepatocyte growth factor): involved in, IDA PMID:17549731
- Egr2 (early growth response 2): involved in, ISS; ISO
- Dag1 (dystroglycan 1): involved in, IMP PMID:17395644
- Tppp (tubulin polymerization promoting protein): involved in, IMP PMID:19606501; IEA; ISO
- Mir23a (microRNA 23a): acts upstream of or within, ISO
- Pard3 (par-3 family cell polarity regulator): involved in, ISS; ISO
- Ngfr (nerve growth factor receptor): involved in, IMP PMID:12424382

Genes annotated directly: involved in, ISO (7):
Rnf220, Igf1, Myrf, Zfp488, Qki, Cdk18, Tenm4

GO term: positive regulation of myelination
Any process that activates or increases the frequency, rate or extent of the formation of a myelin sheath around nerve axons.
Identifier: GO:0031643
Synonyms: up regulation of myelination; up-regulation of myelination; upregulation of myelination
Parent terms: is a regulation of myelination; is a positive regulation of nervous system process; is a positive regulation of cellular process
Regulates: positively regulates myelination
